Disease: spastic cerebral palsy
Species: Homo sapiens
Database: Alliance of Genome Resources disease annotations
Description: A cerebral palsy that is caused by damage in the outer layer of the brain, the cerebral cortex, which results in increased tone, or tension, in a muscle causing abnormal movements.
Identifier: DOID:0050669
Synonyms: spastic cerebral palsies
Parent terms: is a cerebral palsy
Child terms with annotated genes: spastic quadriplegic cerebral palsy (12)
Evidence codes: IEA electronic annotation

Associated genes (2):
- GAD1 (glutamate decarboxylase 1): implicated via orthology, IEA based on unc-25 (Cel)
- GAD2 (glutamate decarboxylase 2): implicated via orthology, IEA based on unc-25 (Cel)

Further genes annotated to more specific terms (12):
SEC31B, ADD3, ADD2, SEC31A, AP4M1, AP4S1, AP4B1, ADD1, WDR45B, AP4E1, KANK1, HPDL
